GO term: positive regulation of mitotic sister chromatid separation
Species: Mus musculus
Database: Gene Ontology annotations
Description: Any process that activates or increases the frequency, rate or extent of mitotic sister chromatid separation.
Identifier: GO:1901970
Synonyms: activation of mitotic sister chromatid resolution; activation of sister chromatid separation during mitosis; positive regulation of mitotic sister chromatid resolution; positive regulation of sister chromatid separation during mitosis; up regulation of mitotic sister chromatid resolution; up regulation of mitotic sister chromatid separation
Parent terms: is a regulation of mitotic sister chromatid separation; is a positive regulation of chromosome separation
Regulates: positively regulates mitotic sister chromatid separation
Child terms with annotated genes: positive regulation of mitotic metaphase/anaphase transition (18)
Aspect: biological process
Evidence codes: NAS non-traceable author statement

Genes annotated directly (4):
- Cdca8 (cell division cycle associated 8): involved in, NAS PMID:17956729
- Incenp (inner centromere protein): involved in, NAS PMID:17956729
- Birc5 (baculoviral IAP repeat-containing 5): involved in, NAS PMID:17956729
- Aurkb (aurora kinase B): involved in, NAS PMID:17956729

Complexes and other annotated entities (1):
- Chromosomal passenger complex: involved in, NAS PMID:17956729

Further genes annotated to more specific terms (18):
Anapc11 Anapc5 Anapc7 Cdc16 Cdc20 Cdc23 Cenpe Cul3 Mad1l1 Mad2l1bp Nsmce2 Plk1 Prap1 Rb1 Ska1 Ska3 Ube2c Usp44
